PD193125
Homo sapiens, Probes & Drugs

Targets (6):
- ALDH1A1 (aldehyde dehydrogenase 1 family member A1): biochemical pActivity 4.9
- EGFR (epidermal growth factor receptor): biochemical pActivity 6.97
- GAA (alpha glucosidase): biochemical pActivity 5.55
- OTUB2 (OTU deubiquitinase, ubiquitin aldehyde binding 2): inhibitor; covalent
- RORC (RAR related orphan receptor C): biochemical pActivity 5.03
- TGR: biochemical pActivity 5.05
